Organism: Caenorhabditis elegans
Source: Gene Ontology annotations
Aspect: biological process
Evidence codes: IBA biological aspect of ancestor

Genes annotated directly (1):
- scp-1 (Sterol regulatory element-binding protein cleavage-activating protein;WD_REPEATS_REGION domain-containing protein): involved in, IBA

GO term: positive regulation of cholesterol biosynthetic process
Any process that activates or increases the frequency, rate or extent of the chemical reactions and pathways resulting in the formation of cholesterol.
Identifier: GO:0045542
Synonyms: positive regulation of cholesterol anabolism; positive regulation of cholesterol biosynthesis; positive regulation of cholesterol formation; positive regulation of cholesterol synthesis; up regulation of cholesterol biosynthetic process; up-regulation of cholesterol biosynthetic process
Parent terms: is a regulation of cholesterol biosynthetic process; is a positive regulation of cholesterol metabolic process; is a positive regulation of sterol biosynthetic process; is a positive regulation of alcohol biosynthetic process
Regulates: positively regulates cholesterol biosynthetic process
